HCC1143
Homo sapiens, Harmonizome dataset DepMap CRISPR Gene Dependency

cell line derived from Breast Carcinoma Tumour (Cell Model Passports, SIDM00866)

Link: https://depmap.org/portal/cell_line/ACH-000374
Set type: cell line
Association: gene-cell line associations by sensitivity of cell line to gene knockdown
Measurement: relative cell proliferation

Genes (491):
TP53, ITFG1, CDH7, PSORS1C2, BGN, ATF3, ATP6V1G2, CYB5R2, HERC1, SH3BGRL, GPC3, BAZ2A, NEXMIF, DOP1A, NMU, PSMD5, SLC30A5, TRIM10, POU3F4, OVOL2, BTG1, APMAP, SERPINB2, PCBP3, LY6G5C,
PSMD10, CDK5R1, SLC9B2, HSPA1L, SEMA4C, TREML1, MMP28, GARIN4, HERC2, TNXB, PSORS1C1, SLC26A8, C2, CST4, AASDH, KSR1, MPIG6B, CDSN, MUCL3, ANKRD23, BAG6, DNMT3L, SYNDIG1, NEU1, MICB,
ITPRIPL1, TAP2, MCM8, ZFP92, CFB, HLA-E, MAP3K12, DXO, AGO2, USP35, AQP9, SHISA2, SSR4, VASH2, CMTM2, B3GNT3, C6orf15, CYSLTR1, GDPD2, SLF1, CLPSL2, TRIM26, TIFAB, LYLDT1, VWA7,
ANKRD12, HOPX, ITGAD, RRAGD, BCL2L10, APOM, SAGE1, PPP1R16B, DAPP1, TREM2, NOTCH4, MTX2, CYLD, OR5K1, YIF1A, ZNF43, WHR1, POLD4, UNC5CL, RORB, PSME4, ECPAS, FAHD2A, OSBPL11, USP3,
ACTL10, TRPM2, HAX1, MAL, JHY, RXFP2, COL18A1, SYNGAP1, STUB1, ZMAT4, TCF19, AIF1, ING2, OR6C75, CD180, AGPAT1, C1QTNF9, GAS2L2, PFKL, PACS1, MSH5, SSBP4, SNX19, SYT9, CCL23,
BCL2L11, ASIP, LHFPL5, RAB19, PWWP2A, FGF13, NPAS4, TCP11, PRR3, DYNC1LI2, PSMB8, RPS6KB2, GSX2, GNL1, RASL10B, C3orf18, ITPR3, HP1BP3, FBXL22, MYCBP, ZNF337, PPHLN1, PABPC3, NHERF4, SCFD2,
GHRH, MIF4GD, CYP21A2, OTUB1, LNX2, MAGEA1, KIF24, OR13J1, CST2, TRIM39, GYPC, GAL3ST3, KRTAP10-11, TMEM165, PRSS1, ZNF701, ZC3HAV1L, ADCK5, CAVIN3, TUBA3E, RAG2, CLCF1, PIGU, SLC10A2, BPIFB2,
TREX2, CNNM4, CCDC138, GPSM3, TARBP2, ARHGAP9, OAZ2, ATP2B3, OR5P2, STX1A, TXNDC9, ALG10, AKAP14, MKRN3, ALOX15B, SLC6A16, PTTG1IP, DDB2, NOSIP, HPGDS, GSTM4, FCHSD2, IL21R, TEKT4, UPF3B,
MGME1, FOXB1, PROSER1, HTT, BRWD3, B3GALT4, TRIM43, FAM186B, OR5H6, MARCHF6, GSDMA, OR1L8, HTN3, TMEM215, HLA-DPB1, ADARB1, SLC25A33, ARL9, C4orf17, SNX4, PPP3CA, SSR2, LHX2, OR52B2, NFIA,
MTARC1, TASOR2, TROAP, OSBPL9, SFTPA2, OR4C12, CRLF3, SLFN12, SLC22A14, UNC13B, FBXO34, CCL3L3, OR6V1, TACR2, SMR3A, FANCD2, CLPB, MIA3, RBM27, VPS4B, PSKH2, GSTP1, TRAF3, NINL, POF1B,
MNT, SLC25A31, GPAT2, GPR148, SETD6, RMC1, MYO1A, FOXM1, NEK8, TMEM134, SLTM, DDR1, TMEM170B, COL11A2, HAPLN1, TMEM132E, TRIM31, VCPIP1, POFUT1, AIP, ATAT1, FKBP9, SSX1, MYZAP, EXOG,
ZNF674, TTC36, HTRA2, UGT2A3, RPA4, ZBTB9, TSPAN31, DISP1, NCK2, CCL18, VPS13C, SLC38A10, ADAMTS14, CEP68, CNTN3, HDAC6, KRCC1, CST7, CCDC51, PNMT, PPP2R2A, CLDN4, TIMM17A, ATP13A1, FLT3,
PSG8, CCL19, RBL1, CNDP2, CTDSP2, PABIR3, OGA, RNF39, RHOXF2, ANKRD52, APOF, CDC25B, IFT27, LGALS9, SLC4A1, DCDC2, ZFPL1, VTCN1, ZNF222, RP2, RCC2, ALOX15, ZNF443, OR10G2, TATDN3,
NXPH2, ANKRD39, DCAF15, RTKN, ACSM5, SCUBE3, EDA2R, ETAA1, TAGLN2, EEPD1, ZNF609, CCL16, STEEP1, ZNF485, LACRT, RBM18, MVB12A, GUCY2D, ARHGEF40, OR9A2, ENTPD6, COQ10A, ENHO, SLC51B, PLAA,
VN1R4, PNCK, PRSS37, CD248, ORC2, GGNBP2, CHRNA6, PIGH, ZNF28, RNF5, CYP4A22, MAST3, SLAIN2, KRTAP10-8, TM2D2, ERBB2, BMF, APOC1, TIMM8A, LCE2D, RNF111, PPP2R5A, DMAC1, DNAJC19, CNTFR,
MAFF, CCDC85B, CSNK1G1, CST9, VSIG4, ITGAM, RENBP, FAM178B, ZNF98, B3GAT3, PRSS3, TMEM276, CCL27, PIGL, ENPEP, MALL, SIPA1, LCE6A, SLC35A3, FOLH1, CNIH2, SEC24D, ZNF155, RBM33, SOX9,
CRHBP, ADAMTSL4, DYNC1LI1, UNC13A, BDH2, KIFBP, ZFAND3, JMJD1C, IL12RB1, OR7E24, DPP10, SLC6A8, FRG2C, KRT7, PRKAA1, APOL1, TENT5C, MAP1LC3A, NALCN, SSR1, NDRG4, UBAP2, MPI, SLC25A10, TRIM15,
OR1A1, ADH7, REM1, TRAF2, ZNF433, ANGEL2, PCNX3, CA9, OR10K2, NUDT3, ZBED2, ERBB3, DDX19A, RNF6, TSN, PHKG1, ZNF514, ATF5, ZNF273, NAPSA, TACR3, SFTPA1, RRBP1, DRC2, TRIP13,
DENND10, PGBDF, FSCN2, NCAN, SUN5, ZNF33B, URAD, SLC8A2, SPATA31F1, SAP130, NUCB1, YJEFN3, BTG3, SET, ZNF726, MUS81, ANKRD17, TAF15, MGAT4D, ANKRD13D, TMEM14C, ITGB2, COX4I2, FNDC8, UBE2E2,
FANCG, TRIM40, RAB37, SPMAP2L, INPP4A, BRMS1, PVALB, OR51S1, MLC1, PSD4, AIRE, OR51B4, TMEM127, SFTA2, DDX19B, SFR1
